Organism: Homo sapiens
Source: Harmonizome dataset GO Cellular Component Annotations
Set type: cellular component
Association: gene-cellular component associations from curated gene annotations
Measurement: association by literature curation

Genes (15):
HBB, SCGB3A2, CALR, HSP90AA1, HYOU1, HSPH1, LTF, SAA1, HSP90B1, HP, HPX, APOE, APOB, APOA1, SPARC

Gene list: endocytic vesicle lumen
The volume enclosed by the membrane of an endocytic vesicle. (Gene Ontology, GO_0071682)
Link: http://amigo.geneontology.org/amigo/term/GO:0071682
